Organism: Danio rerio
Source: Alliance of Genome Resources disease annotations
Evidence codes: IEA electronic annotation

Associated genes (7):
- casr (calcium sensing receptor): implicated via orthology, IEA based on Casr (Mmu); IEA based on CASR (Hsa)
- cdc73 (cell division cycle 73, Paf1/RNA polymerase II complex component, homolog (S. cerevisiae)): implicated via orthology, IEA based on CDC73 (Hsa), Cdc73 (Mmu)
- gcm2 (GCM transcription factor 2): implicated via orthology, IEA based on GCM2 (Hsa)
- men1 (multiple endocrine neoplasia I): implicated via orthology, IEA based on MEN1 (Hsa), Men1 (Mmu)
- myca (MYC proto-oncogene, bHLH transcription factor a): marker via orthology, IEA based on MYC (Hsa)
- mycb (MYC proto-oncogene, bHLH transcription factor b): marker via orthology, IEA based on MYC (Hsa)
- trpv6 (transient receptor potential cation channel, subfamily V, member 6): implicated via orthology, IEA based on TRPV6 (Hsa)

Further genes annotated to more specific terms (14):
kl, ptgs2a, tnfrsf11b, pth1a, ccnd1, pin1, pth1b, ptgs2b, ptger2a, abcg2d, eng, abcg2a, vdra, vdrb

Disease: hyperparathyroidism
A parathyroid gland disease characterized by an overactivity of the parathyroid glands, leading to an excess of parathyroid hormone in the body.
Identifier: DOID:13543
Parent terms: is a parathyroid gland disease
Child terms with annotated genes: primary hyperparathyroidism (5); secondary hyperparathyroidism (14)
